Organism: Homo sapiens
Source: Gene Ontology annotations
Aspect: biological process
Evidence codes: IMP mutant phenotype

Genes annotated directly (5):
- PER1 (period circadian regulator 1): involved in, IMP PMID:24005054
- EPS8L3 (EPS8 signaling adaptor L3): involved in, IMP PMID:23099647
- CLOCK (clock circadian regulator): involved in, IMP PMID:24005054
- NIPBL (NIPBL cohesin loading factor): involved in, IMP PMID:15146186
- BMAL1 (basic helix-loop-helix ARNT like 1): involved in, IMP PMID:24005054

Further genes annotated to more specific terms (16):
- FOXN1 (forkhead box N1)
- TRADD (TNFRSF1A associated via death domain)
- PKP3 (plakophilin 3)
- NUMA1 (nuclear mitotic apparatus protein 1)
- TNF (tumor necrosis factor)
- KRT17 (keratin 17)
- WNT5A (Wnt family member 5A)
- FST (follistatin)
- TRPV3 (transient receptor potential cation channel subfamily V member 3)
- CDH3 (cadherin 3)
- HPSE (heparanase)
- GAL (galanin and GMAP prepropeptide)
- FERMT1 (FERM domain containing kindlin 1)
- TSKU (tsukushi, small leucine rich proteoglycan)
- TGFB2 (transforming growth factor beta 2)
- TERT (telomerase reverse transcriptase)

GO term: regulation of hair cycle
Any process that modulates the frequency, rate or extent of the cyclical phases of growth (anagen), regression (catagen), quiescence (telogen), and shedding (exogen) in the life of a hair.
Identifier: GO:0042634
Parent terms: is a regulation of multicellular organismal process
Regulates: regulates hair cycle
Child terms with annotated genes: positive regulation of hair cycle (2); negative regulation of hair cycle (1); regulation of hair follicle development (13)
